Organism: Homo sapiens
Source: ChEA3 tissue library, hematopoietic
Content: genes co-expressed with the factor in samples of this tissue

Co-expressed genes (300):
NDUFB2P1, AC010141.1, IFNA12P, OR1M4P, RP5-1033H2.1, RP1-276J11.3, RP11-21C4.5, YAP1P2, RP11-96J19.4, TSPY1, SLITRK3, UTP25, AC079448.1, RP11-13A1.2, TMCC1P1, MED28P4, RP3-400B16.2, IFNA6, SLC17A3, IFNA8, RP11-234B24.5, KRT39, CTB-60E11.11, PRRG1, ZFP64P1,
FGF11, CTIF, RP11-690I21.3, THAP12P9, CTB-134H23.3, RP11-609L23.2, PIWIL1, RP11-324E6.4, HOXC12, C20orf202, RP11-487E1.2, OR4G3P, RP11-235G24.2, AC009237.2, VN1R64P, AC009541.1, RP11-60C6.6, OR5C1, RP11-613F22.7, MTHFS, PNCK, RP11-492C2.1, FAM124A, TRAJ23, GOT1L1,
PNRC1, TRAV9-2, ZFYVE26, BICDL1, HORMAD2, AC111200.2, FAM197Y4, SLC9A3P3, MRPS18BP1, GRAMD1A, BAG2, SH2D3C, CTD-3107M8.1, MYO3B, DTWD1, RP11-397G17.1, FTH1P26, AC004813.1, RP11-60C6.5, HAUS1P3, STIL, PTP4A1P5, CTD-3216D2.4, CDCA4P2, BRWD1P3,
RP11-782E2.2, RP11-109F19.1, PIN1P1, CARD18, NIBAN1, RP11-774G5.1, GGTLC5P, CCDC57, IL38, RP11-350G24.2, MUC7, NANOG, HSPE1P20, RP11-465K4.4, GAPDHP36, LL22NC03-84E4.13, RP11-574E24.3, RP11-95I19.2, CTD-2557P19.4, SYT6, DEFA7P, RPUSD1, SFR1, EEF1DP8, C1QL2,
RP11-187E13.3, RARRES2P8, VN1R65P, TSPY4, RP11-381O7.3, DPY30, PCDH17, OFD1P8Y, EVPL, RHO, SERBP1P4, RP11-372E1.7, PRAMEF31P, CEP164, DUX4L4, EGFL8, NPTX1, SLC6A14, AC007204.3, EIF4A2P5, PFKM, CEP112, PDX1, CAPN12, LRRC2,
RFX6, RP11-124D2.7, DNAH17, AC092580.1, OR2S1P, CTC-281F24.3, GLT1D1, RANBP3L, KAT6B, VSX1, RP11-119H12.4, RPS15AP27, RP11-339B21.8, CTD-2535L24.2, IGFL4, AMPD2, PPP3R2, RP11-393K12.4, LRIG2, RP11-321E2.12, GTF2IP3, BCAM, DBR1, RP13-619I2.2, WDR70,
HYKK, SARM1, PDZPH1P, PDSS1P2, RBMY2FP, LRP2BP, KARS1P1, ARHGAP21, AC108938.3, RP11-445P17.5, SGCE, MYMK, DROSHA, AC006960.5, DNAJB1P1, PRKD2, CLSPN, HIRAP1, ACADL, RP11-412B14.2, RP5-1097F14.1, KB-1980E6.2, C20orf141, RP11-335M9.1, OFD1P15Y,
OR4C9P, FLRT2, SPG11, CALM1P2, C1QL1P1, RP11-18M17.1, STIM1, RP11-29H23.5, CBFB, PTRH1, KPNB1, RP11-586D19.1, EI24, JRK, CH507-210P18.3, SSU72L6, PRR19, AFG2A, AL662852.1, AL929561.1, BX248413.1, CR388407.1, CR547123.1, CR933783.1, VDAC1P10,
NHLH2, C2orf69P1, RP11-96F8.1, CFAP206, CDH22, RP11-111F5.6, RP11-467P22.5, UBASH3B, NAPSA, CA5A, GRPR, APOOL, PLPPR1, KRTAP21-1, RP5-1099C19.2, AL365202.1, HCRTR2, CIR1P3, RAB3B, WDR83, RGS12, NDEL1, XPO6P1, DRC5, RP11-123N4.4,
TLCD2, RP3-412A9.12, ARMC8P1, SMPD3, SV2B, CCL16, ZNF554, ZNG1E, IDE, MEP1A, SYT14, SRP54-AS1, TBC1D32, SDHAF4, IL21, OR7E155P, FAM151A, SNX14, MYH4, NPDC1, SSU72P6, NRXN1, CIMIP6, TMPRSS4, RP11-1016B18.1,
ITGA2, SERBP1P2, BTF3P10, APBA1, NEBL, HTR1E, SLC68A2P, RP11-310N16.1, ZNF555, LRRC37A14P, SEPTIN12, PUS7L, FOCAD, TRIM60P9Y, GGT3P, CGAS, OR9Q1, DTNB, SLC27A2, CH17-78J1.1, GUCY2C, SLC5A4, AC007562.1, ZNF33CP, TMED3,
U82695.5, STX6, RP11-1267H10.3, TSPY10, PTPRK, ACVRL1, DMKN, NUP210, ADAM1B, RP11-455G16.1, GFRAL, SPDYE14, FAM106A, AL360294.1, A2ML1, SLC17A2, GDF6, STX10, SGCA, FAM197Y8, RASL11A, ERBB3, GEMIN6, SMC3, FAM90A25P

Transcription factor: OLIG3 (oligodendrocyte transcription factor 3)
